# congenital toxoplasmosis

Organism: Rattus norvegicus
Source: Rat Genome Database disease ontology annotations
Evidence codes: ISO sequence orthology

A toxoplasmosis that involves a reactivated infection of the mother transmitted to the fetus during pregnancy. Spontaneous abortion and stillbirth may occur.

Genes annotated directly (1):
- RT1-Ba (RT1 class II, locus Ba): susceptibility, ISO PMID:26856406

Identifier: DOID:13336
Synonyms: Congenital Toxoplasma gondii Infection; Congenital Toxoplasma Infection; congenital toxoplasma infections; congenital toxoplasmoses; Fetal Toxoplasmoses; Fetal Toxoplasmosis
Parent terms: is a physical disorder; is a Central Nervous System Protozoal Infections; is a Infant, Newborn, Diseases; is a toxoplasmosis
